Organism: Mus musculus
Source: CellMarker 2.0
Tissue: Prostate
Condition: normal

Marker genes (3):
- Cd4 (CD4 antigen): experiment (PMID 35440548)
- CD8: experiment (PMID 35440548)
- Cd3e (CD3 antigen, epsilon polypeptide): reported as CD3; experiment (PMID 35440548)

Cell type: T cell, Prostate
Cell Ontology: CL:0000084
Papers: TNF is a potential therapeutic target to suppress prostatic inflammation and hyperplasia in autoimmune disease. Nature communications 2022 (PMID 35440548)
